Organism: Homo sapiens
Source: Enrichr library Rare Diseases GeneRIF Gene Lists
Set type: genes associated with a disease
Resource: https://www.ncbi.nlm.nih.gov/gene/about-generif

Genes (11):
CDA, DPYD, DPYS, FRA1E, MIR137, MIR27A, MIR27B, MTHFR, TYMS, UGT1A1, UPB1

Set: Dihydropyrimidine dehydrogenase deficiency
